Microphthalmos
Homo sapiens, DisGeNET, curated associations

UMLS: C0026010
Class: Congenital Abnormality

Associated genes (11):
- PRSS56 (serine protease 56): score 0.66; CTD, ORPHANET; 2 papers
- MFRP (membrane frizzled-related protein): score 0.50; ORPHANET; 1 papers
- PITX3 (paired like homeodomain 3): score 0.44; CTD; 1 papers
- STRA6 (signaling receptor and transporter of retinol STRA6): score 0.44; CTD; 1 papers
- TMEM98 (transmembrane protein 98): score 0.42; ORPHANET; 1 papers
- HMX1 (H6 family homeobox 1): score 0.41; CTD; 1 papers
- ERCC6 (ERCC excision repair 6, chromatin remodeling factor): score 0.40; CTD; 1 papers
- MYRF (myelin regulatory factor): score 0.32; GENOMICS_ENGLAND; 2 papers
- BEST1 (bestrophin 1): score 0.32; ORPHANET; 1 papers
- CRB1 (crumbs cell polarity complex component 1): score 0.32; ORPHANET; 1 papers
- KMT2D (lysine methyltransferase 2D): score 0.30; GENOMICS_ENGLAND; 1 papers
